Organism: Homo sapiens
Source: miEAA, miRTarBase mature

microRNAs (62):
hsa-miR-484, hsa-miR-6740-5p, hsa-miR-548g-5p, hsa-miR-3128, hsa-miR-3662, hsa-miR-921, hsa-miR-196a-5p, hsa-miR-320a-3p, hsa-miR-6868-5p, hsa-miR-5680, hsa-miR-4768-5p, hsa-miR-6124, hsa-miR-3976, hsa-miR-4437, hsa-miR-513c-5p, hsa-miR-7111-3p, hsa-miR-122b-5p, hsa-miR-3163, hsa-miR-6782-3p, hsa-miR-5588-5p, hsa-miR-3620-5p, hsa-miR-548x-5p, hsa-miR-6829-3p, hsa-miR-6873-3p, hsa-miR-92a-3p,
hsa-miR-382-5p, hsa-miR-1256, hsa-miR-381-3p, hsa-miR-3606-5p, hsa-miR-3174, hsa-miR-340-5p, hsa-miR-3663-3p, hsa-miR-300, hsa-miR-3688-3p, hsa-miR-3148, hsa-miR-6881-3p, hsa-miR-4448, hsa-miR-548f-5p, hsa-miR-548aj-5p, hsa-miR-6833-3p, hsa-miR-3126-3p, hsa-miR-19b-3p, hsa-miR-4639-5p, hsa-miR-4694-3p, hsa-miR-6791-3p, hsa-miR-7109-3p, hsa-miR-1468-3p, hsa-miR-3121-5p, hsa-miR-4477a, hsa-miR-877-3p,
hsa-miR-4720-5p, hsa-miR-548c-3p, hsa-miR-514b-5p, hsa-miR-5011-5p, hsa-miR-27a-3p, hsa-miR-4674, hsa-miR-1587, hsa-miR-548aw, hsa-miR-190a-3p, hsa-miR-6780a-3p, hsa-miR-4799-3p, hsa-miR-19a-3p

microRNA set: SLC6A8
